PD148003
Homo sapiens, Probes & Drugs

Targets (20):
- FBXO3 (F-box protein 3): biochemical pActivity 5.2
- RORC (RAR related orphan receptor C): biochemical pActivity 5.45
- POLB (DNA polymerase beta): biochemical pActivity 4.1
- LMNA (lamin A/C): biochemical pActivity 5.35
- ATM (ATM serine/threonine kinase): biochemical pActivity 5.15
- L3MBTL1 (L3MBTL histone methyl-lysine binding protein 1): biochemical pActivity 4.75
- PPP5C (protein phosphatase 5 catalytic subunit): biochemical pActivity 5.38
- KMT2A (lysine methyltransferase 2A): biochemical pActivity 4.65
- NPSR1 (neuropeptide S receptor 1): biochemical pActivity 4.9
- BLM (BLM RecQ like helicase): biochemical pActivity 5.0
- MEN1 (menin 1): biochemical pActivity 4.65
- PTBP1 (polypyrimidine tract binding protein 1): biochemical pActivity 4.9
- MCL1 (MCL1 apoptosis regulator, BCL2 family member): biochemical pActivity 5.51
- ALDOA (aldolase, fructose-bisphosphate A): biochemical pActivity 5.15
- HTT (huntingtin): biochemical pActivity 5.45
- ALDH1A1 (aldehyde dehydrogenase 1 family member A1): biochemical pActivity 5.75
- HPGD (15-hydroxyprostaglandin dehydrogenase): biochemical pActivity 6.05
- FFP: biochemical pActivity 6.0
- PHKA2 (phosphorylase kinase regulatory subunit alpha 2): biochemical pActivity 5.1
- TGR: biochemical pActivity 6.5
